Kinase: RPS6KA6 (ribosomal protein S6 kinase A6)
Species: Homo sapiens
Database: KEA3, HIPPIE library
Content: binding partners from HIPPIE

Interacting proteins (44):
ADIRF, APP, BUB1, CDC37, CEBPZ, CENPB, CLEC3B, CREB1, DHX34, DNAJC13, DNMT1, ERG28, FBN3, FZD5, HSP90AA1, HSP90AB1, KRAS, L1CAM, LMO4, MAPK3, MASP1, MBP, MED24, MICAL1, MPP1,
NFYA, NR4A1, OSGIN1, PKMYT1, PQBP1, RBPJ, RPLP1, RPS6KA2, RXRA, SAP30BP, SLC9A1, SPTBN4, SYNE4, TSC2, UBAC1, UBE2I, UFM1, ZNF227, ZNF746
